Disease: autosomal recessive intellectual developmental disorder 64
Species: Rattus norvegicus
Database: Rat Genome Database disease ontology annotations
Description: An autosomal recessive intellectual developmental disorder that has material basis in homozygous mutation in the LINGO1 gene on chromosome 15q24.
Identifier: DOID:0081225
Synonyms: INTELLECTUAL DISABILITY, AUTOSOMAL RECESSIVE 64; LINGO1-RELATED CONDITION; Mental Retardation, Autosomal Recessive 64; MRT64
Parent terms: is a autosomal recessive intellectual developmental disorder
Evidence codes: ISO sequence orthology

Genes annotated directly (1):
- Lingo1 (leucine rich repeat and Ig domain containing 1): ISO from OMIM; ISO from ClinVar PMID:25741868
